# hsa-miR-16-1-3p

Organism: Homo sapiens
Source: DIANA-TarBase v9

Targets supported by HITS-CLIP (817):
AAGAB, ABAT, ABCA3, ABCB1, ACBD3, ACIN1, ACO1, ACSL3, ACTR1A, ACVR1, ACVR1C, ACVR2A, ADAM10, ADAM22, ADAMTS3, ADAMTS9, ADAT1, ADD2, ADGRB3, ADGRD1, AFG3L2, AGAP2, AGPAT5, AHI1, AJAP1,
AKAP12, AKAP6, ALG13, AMD1, ANK2, ANKRD50, ANKRD52, ANO10, ANXA5, AP1G1, AP5Z1, APC, API5, APOOL, ARF1, ARF3, ARF4, ARFGEF2, ARFGEF3, ARGLU1, ARHGAP20, ARHGEF12, ARL4C, ARL5B, ARMC2,
ARMC5, ARPP19, ATG13, ATG2B, ATG3, ATG4A, ATG4D, ATP2B4, ATP5F1B, ATP5F1E, ATP6V1B2, ATRNL1, ATXN10, ATXN7L1, AXIN2, AZI2, B3GALNT1, B3GALT2, B4GALT1, BACH2, BAG3, BAZ1B, BAZ2B, BBIP1, BBS2,
BCR, BEND3, BIRC6, BLTP1, BLTP3B, BMI1, BMPR1A, BOD1L1, BRWD3, BTBD8, BTG1, C11orf87, C1GALT1C1, CAB39L, CACNA1B, CACNA2D3, CACNG4, CADM2, CAMK1D, CAMK2D, CAMKK2, CAMSAP2, CAMTA1, CANX, CCDC148,
CCDC32, CCDC85A, CCDC88A, CCNT2, CCSAP, CCT2, CD9, CDH18, CDH7, CDK12, CDK8, CDV3, CDYL, CERS6, CFB, CHD3, CHKA, CHL1, CHN1, CHSY3, CHUK, CIT, CKAP5, CNIH1, CNST,
CNTN1, CNTN4, CNTNAP2, COG8, COL11A1, COL4A1, COMMD3-BMI1, COQ10B, CORO1B, COX5A, CPB1, CPEB4, CPLANE1, CSNK2A3, CTDSP2, CTNND1, CTR9, CTSB, CTSZ, CUL3, CUL7, CUX1, CYYR1, DAAM1, DAAM2,
DCAF12, DCAF5, DCN, DCTN2, DDR2, DDX19B, DDX6, DENND1A, DGKD, DGKG, DICER1, DIP2C, DLD, DLG1, DLGAP4, DMXL1, DNAJC1, DNAJC28, DNM1, DNM1L, DNM3, DOCK7, DPP6, DPYSL5, DRG2,
DSP, DST, DTNA, DUS4L-BCAP29, DUSP26, DYNC2H1, DYNLL2, DYRK1A, EBF1, EGFR, EIF2AK1, EIF2S3, EIF2S3B, EIF4G3, EIF5B, ELAVL2, EMC1, EML4, EML5, EMP2, ENAH, ENSG00000198211, ENSG00000241489, ENSG00000244255, ENSG00000258790,
ENSG00000259900, ENSG00000260371, ENSG00000261611, ENSG00000269755, ENSG00000270149, ENSG00000272822, ENSG00000273217, ENSG00000282278, ENSG00000283515, ENSG00000284946, ENSG00000285245, ENSG00000285641, ENSG00000288564, EOMES, EP300, EPB41L1, EPHA3, EPHA7, ERBB4, ERC1, ERVK3-1, ESRRG, EYA3, F11R, FAIM2,
FAM124A, FAM199X, FAM20B, FAM20C, FAR2, FARSB, FASN, FAT1, FAT3, FAT4, FBXL17, FBXO42, FGF14, FIG4, FKBP1A, FKBP3, FKBP8, FLNB, FLRT2, FLVCR1, FMNL2, FMR1, FOXN3, FOXO1, FRMD4A,
FRS2, FSCN1, FSTL5, GABRD, GALNT7, GAN, GAS7, GATAD2B, GFM2, GIGYF2, GLB1L2, GLB1L3, GLG1, GMFB, GNAI2, GNAQ, GNB4, GOLGA3, GPATCH1, GPHN, GPR137C, GPR158, GPR22, GPS1, GRIA2,
GRIA3, GRID2, GRM5, GRSF1, GSTM2, GTF2A1, GTF2A2, GTF2E2, GTF2I, GTF3C2, GUCD1, GUCY1B1, GYPC, H3C7, HACD2, HADHA, HAPSTR1, HERC1, HERC4, HIPK3, HIVEP2, HLF, HMBOX1, HMCN1, HNMT,
HNRNPK, HNRNPLL, HNRNPR, HPS6, HPX, HS6ST2, HSPA13, HSPA14, HSPA4, HTD2, HYOU1, ICA1L, ICAM5, ICE1, IDH2, IDH3G, IDS, IFNGR2, IGF1R, IGFBP5, IGSF11, INO80D, INPP5A, INTS1, IPO5,
IQGAP1, IRGQ, ITGAV, ITGB8, ITM2A, ITPKA, JAG1, JTB, KANK3, KBTBD7, KBTBD8, KCNA3, KCNH1, KCNJ6, KCNN3, KCNV1, KDM1B, KDM5B, KDM6A, KDM6B, KIAA1217, KIAA1549, KIDINS220, KIF5A, KIF5C,
KLHDC10, KLHDC2, KLHL24, KLHL32, KLHL4, KLHL5, KMT2C, KPNA1, KRAS, LAPTM4A, LARP4B, LATS1, LDLRAD4, LEO1, LGR5, LIMK2, LIPA, LMO3, LMTK2, LONRF1, LOXL2, LRBA, LRP1B, LRPPRC, LRRC41,
LRRN1, LTA4H, MACF1, MACROD2, MAN2A1, MAP1A, MAP3K5, MAP4K3, MAP7D1, MAP7D2, MAPRE1, MARCHF6, MARCKS, MARK3, MATCAP1, MB21D2, MBD5, MBNL2, MBOAT7, ME3, MEF2C, METTL3, MFAP1, MFF, MICAL2,
MICU2, MIGA1, MIPEP, MLLT6, MLXIP, MMP16, MMS19, MOGS, MORF4L1, MPI, MSL2, MT2A, MTMR4, MTMR7, MTR, MYCBP2, MYEF2, MYLK, MYO16, MYO5A, MYO6, MZT1, NAA30, NACC1, NAPB,
NARS1, NBEA, NBEAL1, NCAM1, NCAN, NCK2, NCKAP1L, NCOA2, NCOA4, NDRG4, NDST3, NEUROD6, NEXMIF, NF1, NFATC3, NFYB, NIF3L1, NIPBL, NKTR, NLGN4Y, NOS1AP, NOTCH2, NOTCH3, NOVA1, NPRL3,
NR5A2, NRIP1, NRP1, NRXN3, NT5DC1, NTN4, NUB1, NUDT4, NUDT4B, NUDT9, NUP107, NUP133, NUP155, NUP188, NUP205, NUP58, OBSL1, OGFRL1, OS9, OSBP, OSGEP, OXCT1, P3R3URF-PIK3R3, PAICS, PAIP2,
PAK1, PAK5, PAN2, PANK3, PAPSS2, PAQR3, PCDH1, PCDH11Y, PCDHAC2, PCDHGA1, PCDHGA10, PCDHGA11, PCDHGA12, PCDHGA2, PCDHGA3, PCDHGA4, PCDHGA5, PCDHGA6, PCDHGA7, PCDHGA8, PCDHGA9, PCDHGB1, PCDHGB2, PCDHGB3, PCDHGB4,
PCDHGB5, PCDHGB6, PCDHGB7, PCDHGC3, PCDHGC4, PCDHGC5, PCM1, PCNX2, PDE1C, PDE7B, PDGFRA, PDPR, PDS5A, PEDS1-UBE2V1, PFKL, PGD, PHF20L1, PHF3, PHF6, PHF8, PHTF2, PHYHIPL, PIGN, PIGT, PIK3R1,
PIK3R3, PITPNA, PLCG1, PLCH1, PLEKHA1, PLEKHG1, PLPPR4, PLRG1, PLS3, PLXNA3, PMPCB, PNN, POLR2B, POLR3A, PPA1, PPFIA2, PPFIBP1, PPIP5K2, PPM1A, PPM1E, PPP1R12A, PPP1R12B, PPP1R9A, PPP2R5E, PPT1,
PRDM2, PRKAG2, PROX1, PRUNE2, PSAT1, PSD3, PSMA6, PSMC3, PSMD14, PSMD2, PSME4, PSMG1, PTCHD4, PTEN, PTGES2, PTGS1, PTK2, PTPN1, PTPN12, PTPN4, PTPRG, PTPRK, PTPRZ1, RAB22A, RAB6A,
RAB8B, RABEP1, RABL6, RAD23B, RAI14, RALGAPA1, RALGDS, RANBP2, RANBP6, RAP1GDS1, RAPGEF6, RASA3, RAVER1, RBBP4, RBFOX2, RBM28, RBP1, RELL1, REPS2, RERE, REST, RFX4, RGS2, RIC1, RIC3,
RMI1, RNF11, RNF24, RNFT2, ROCK1, RORA, RPL11, RPL36A, RPN2, RPP14, RPS10-NUDT3, RPS6KB1, RPTOR, RSBN1, RYBP, S100A16, SAMD8, SCAI, SCAPER, SCARB2, SCN1A, SCN3A, SCUBE3, SCYL1, SEC14L1,
SEC24B, SEC62, SECISBP2L, SEMA3E, SERPING1, SERPINI1, SET, SF3A3, SGPP2, SH3RF1, SHC3, SHISAL1, SHTN1, SIMC1, SIRT1, SLC12A5, SLC12A6, SLC1A3, SLC22A17, SLC23A2, SLC25A16, SLC25A25, SLC30A9, SLC33A1, SLC35F5,
SLC38A12, SLC43A2, SLC46A3, SLC4A7, SLC5A3, SLC6A15, SLC6A17, SLC7A8, SLF2, SLITRK4, SLK, SLMAP, SMARCA2, SMARCAD1, SMNDC1, SMPD1, SNRNP200, SNRPC, SNX17, SOBP, SP3, SPHKAP, SPOCK1, SPPL2A, SPRED2,
SPRING1, SPTAN1, SPTLC1, SRD5A1, SRGAP2, SRGAP3, SRP72, SRRM2, SRSF8, SS18, ST8SIA3, ST8SIA5, STAMBPL1, STAT3, STK35, STYX, SUCO, SV2A, SYBU, SYNCRIP, SYNE1, SYNJ1, SYNPO2, SYT13, TACC1,
TAF4B, TANC2, TARDBP, TEK, TENT4B, TEX10, THUMPD1, TIMELESS, TLE5, TLN1, TM4SF18, TM9SF2, TM9SF3, TMEM127, TMEM130, TMEM181, TMEM9, TMUB1, TMX2-CTNND1, TNC, TNFAIP3, TNKS2, TNRC6C, TOGARAM1, TOR1AIP2,
TP53INP2, TPM3, TRIM16, TRIM26, TRIM36, TRIM62, TRIO, TRIQK, TRPC4AP, TSEN15, TTBK2, TTC1, TTL, TTN, TUT4, UBE2Q1, UBE2V1, UBE2W, UBL3, UBLCP1, UBP1, UBQLN2, UBR5, UBXN7, ULK2,
UNC5A, UNC5C, UPRT, USO1, USP10, USP24, USP25, USP31, USP47, USP9Y, UTRN, VAMP3, VAPB, VBP1, VDAC2, VMP1, VPS13A, VPS53, VTA1, WASF3, WDFY3, WDR44, WDR47, WDR7, WDSUB1,
WIPF1, WNK1, WRN, WWP1, XPNPEP3, XPO1, XPOT, YEATS2, YEATS4, YIPF4, YLPM1, YTHDC1, ZC3H11A, ZC3H6, ZCCHC7, ZDHHC21, ZFC3H1, ZFP3, ZMYM2, ZNF181, ZNF23, ZNF260, ZNF283, ZNF287, ZNF3,
ZNF354B, ZNF384, ZNF385D, ZNF471, ZNF507, ZNF548, ZNF555, ZNF609, ZNF655, ZNF704, ZNF711, ZNF721, ZNF804A, ZNF852, ZNF891, ZNHIT1, ZZZ3

Targets supported by HITS-CLIP, PAR-CLIP (177):
AARS1 ADNP2 AGO1 AKAP13 AKAP9 ALCAM ANKRD28 APEX1 ARHGAP5 ARHGEF17 ARID2 ARNT ARRDC3 ATF7IP ATIC ATP1A1 ATP2A2 ATRX B4GALT6 BCLAF1 BRWD1 BTAF1 CBX6 CCNC CCNDBP1
CCNK CDKN1A CHD6 CLASP2 CLIC4 CREB1 CREBRF CRYBG1 CSMD3 CTNNB1 CYRIB DCUN1D4 DGKH DLG5 DLGAP5 DLST DYNC1H1 EDA2R EDEM3 EDIL3 EDRF1 EEA1 EFEMP1 EMSY ENSG00000251537
ERBIN EXT2 FBXW7 FEM1B FEM1C FNIP1 GAB1 GLCCI1 GPATCH2 H2BC8 HIF1A HM13 HNRNPF HUWE1 IKZF2 ITSN2 KAT6B KLF6 KLF9 KLHL42 KLHL9 KMT2D KPNA4 LTBP1 LUZP1
MAD2L2 MAPK6 MBTD1 MDN1 MECOM MED13 MIS18BP1 MLEC MMACHC MSH6 MT-CO3 MTPN MYO9A NCKAP1 NCOA3 NECAP1 NPAT NSD3 NUDT3 NUFIP2 OGT OXR1 OXSR1 PALLD PCBP1
PDCD4 PDE8A PGK1 PHIP PIKFYVE PJA2 PKP4 PLAA PNRC1 POU2F1 PRC1 PRPF40A PTGS2 RAB14 RC3H2 RFX7 RHOT1 RICTOR RLIM RNF139 RPS6KA5 SATB1 SBNO1 SEC24A SELENOT
SETD5 SF3B1 SH3GLB1 SIN3A SLC25A33 SLC38A2 SLC4A1AP SMC5 SPEN STK24 STRBP STRN3 TAF15 TAF3 TEF TMED2 TMED7 TMEM170B TMTC2 TNPO1 TRAFD1 TSC22D2 U2AF2 UBAP2L UBE4A
UCK2 UHMK1 USP15 USP46 UVRAG WAPL WDR26 WDR33 WDR48 WEE1 XPO7 XRN2 ZBED6 ZBTB18 ZBTB20 ZBTB39 ZC3H7A ZDHHC17 ZDHHC18 ZFR ZHX1 ZNF281 ZNF292 ZNF302 ZNF460
ZNF462 ZRANB1

Targets supported by PAR-CLIP (728):
MYO19 OR2T12 ZNF736 PER2 HNF4G CBFB MYO10 SPRTN NRBF2 OBI1 NPM1 TM7SF3 TCP1 TTI1 DUSP7 GNG12 SLC16A1 CD226 TCF20 QPCTL KDM7A SH3GL1 ZNF81 SOD2 SARAF
HNRNPM EIF4E2 ZMYM5 SKI UBAP1 CSTF1 KLF3 PPIG ZNF273 ABCD2 ZNF160 CCDC82 PDE3A AMMECR1 FADS1 NTRK2 TASOR CPNE3 LRIF1 ADAMTS6 CEP97 LYSMD3 TXNL1 COPZ1 PPP2R1B
H2BC15 DOCK4 ILF3 CMIP FTH1 C8orf33 HMGXB4 WASHC5 IK CD69 GFPT1 TRUB1 DIS3L2 PIM1 HSDL1 RBBP5 PPARD SRSF10 BRD10 FBXL4 PRKAR1B ZNF350 CCDC117 UBA2 CXXC1
COPS7B PGRMC1 PPIL1 CDR2 MT-ND4 TRAPPC8 DDX21 PRAG1 ARIH1 SFT2D2 TAOK1 CHURC1 ACTB GATA6 FIGNL1 DTNB APH1A MTCL1 WDR6 ARL15 IKZF5 ENSG00000263020 MEF2A PALM2 MYT1L
KDELR2 BPTF HIRA CDK2 MOB1A ARHGAP1 EIF3A SDCBP TRIP6 TMEM185B ARHGEF4 TOB1 SH2D4A ZFYVE9 PCNA RNF26 ZNF681 CIC ZC3H12C GLUD1 RACGAP1 PBXIP1 LRCH3 HOOK1 RNF146
CD164 CDC25A GORASP1 POR LMBRD2 ZNF680 DDX1 SREK1IP1 H2AC8 GOLT1B ZNF431 ZNF184 HEATR1 MTERF3 GSE1 RAP1A MARCHF5 DNAJC13 RBM12B ZNF280B MPLKIP CD59 CPNE8 GDI2 NSD1
ACTR2 SOCS4 MAN1A2 SUPT16H MTNAP1 TUBG1 CALD1 CPSF6 ZNF675 UQCRC2 SLC45A4 COG3 ZNF267 DNAJC14 IFRD2 NOP10 ADA2 SF3B2 NDUFA9 TDP2 ZNF430 RAB30 AGO2 PSIP1 THAP1
LSM14A ELOC APIP JMJD1C ZNF800 ABHD14B SUB1 ETNK1 PABPC1 EIF4G2 ZCCHC14 TOP2B SNX3 TTLL12 CDK6 PWWP2A ZNF195 CACUL1 BTBD3 FBXO45 ZNF43 SMAD4 TFIP11 INTS12 USF3
RLF NOLC1 SERBP1 ZFTRAF1 THBS1 AKIRIN1 SELENOI EXOSC6 ZNF644 TCIM TSPYL1 GTF2B RBM47 RPS19 PTBP3 PCNX1 CCNT1 WDR76 ZNF268 ACACB RBAK PPP1R37 NFKB1 SIK1 ZKSCAN8
U2SURP CDC123 MTDH BTBD1 ZYG11B ZNF451 UCP2 AMOTL2 SPIN4 ANKRD12 ST7L BBX BCL9 VANGL1 PIERCE2 USP14 RAPGEF2 PDLIM5 KIF5B DCBLD1 CD2AP ISOC1 ALKBH4 RSF1 NFAT5
GAPDH MDM2 MANF RPF2 ENTPD4 EAPP NIN TMEM115 FAM217B ZNF639 TNIK HMGB2 RNF111 BRAF BUB3 MYOCD TRIM28 KIF20B MRPL52 PURA PPP1CC LIMA1 PLSCR4 ATXN2 NPAS2
SKP2 SACS KIF1C ZNF66 GOLGA2 NPTN HIPK1 RARA TENT5C PRKAA1 PGRMC2 TMTC3 MAP3K12 RAC1 RPS20 SEPTIN2 FPGT-TNNI3K TMEM38B RASSF8 RIN2 EMP3 LYPLAL1 ASH1L RPA2 TNRC6A
TASOR2 UBE2D1 RXRB UFL1 SERTAD2 MAP1B CPT1A ATXN7L3B BBS10 VCPKMT ZNF813 CELF1 ZFYVE1 TRIM59 RBBP6 BTG2 LVRN C18orf54 ADGRF5 PRRC2C KSR1 CALM1 CLOCK LMNB1 PAQR8
ZNF107 OSBPL11 NDUFAF2 EFR3A SOCS3 ST7 HELLS CRK ZNF724 TMEM39A AMER1 IWS1 CREBZF NHLRC2 CALM3 PLPBP PHRF1 SLC16A4 ALG9 ANKHD1-EIF4EBP3 PRRT1 ARL8B TRAIP CKAP2L RAB23
TUBB6 HMGN3 TAOK3 FRAT2 KDM1A SLC1A5 ATXN1L EIF4A2 ZNF518B PMAIP1 MOB1B MORC3 H2AC4 STMN1 CNN2 LRRC58 TXNRD1 BMP2 ZBED5 MRPL3 ZNF708 PUM2 KIAA0232 SNX16 HSDL2
HECTD1 SAMSN1 MYBL2 TMEM170A CCR5 KCTD10 ZNF28 TMTC4 EIF5 DAB2 LTBR SESN3 APPBP2 PPWD1 ZNF726 ARV1 MKLN1 NUP98 ZFX HNRNPU MAML2 TCERG1 YY1 KARS1 PSMC5
CHP1 TMPO TMEM138 ABCF1 AGRN ARL6IP6 G3BP2 SLC44A2 POGK FBXO10 RINT1 NONO DVL1 UGP2 MTREX ABT1 CBX5 KIF4B MCM3 SLC35F2 DOT1L SLC7A1 MDM4 ADGRE5 GATAD2A
PARP1 STAU2 NME1 AMBRA1 RPE IL16 TENT2 ACVR2B USP3 PFKM GNPNAT1 HMGCS1 RRM1 GNL3 BAP1 PTPN9 HYCC1 IL10 PRKD3 PPRC1 ABCA1 CSNK2A1 APAF1 UBE2Z MMUT
HIKESHI GTPBP10 PPP3R1 RAB5C SEMA6D PXDN CCNB1 GET1-SH3BGR KPNA2 RNF41 POLQ NFKB2 STAU1 ZNF367 DHRS7 LAMC1 FNDC3B N4BP2 SLC7A5 HSPD1 MSANTD2 GHITM SALL4 DENND2B CCAR1
NUCLEOLIN ZNF100 POLR1B DMD SYS1 TUSC2 NEU3 PPP2R2D TUBB AKAP17A CHD1L DDX3X KIAA1958 CCDC6 ZBTB38 GID8 GGNBP2 ZNF180 OTUD1 RTL10 RO60 GTF3C4 ABL2 IRF2 BNC2
CBLL1 CEP83 RREB1 GPNMB AP3M1 STS ORMDL1 PIGR SIPA1L1 DCTN5 TET2 POLR2F GTF2F2 BRD8 URI1 TMED5 IRAK3 ABCF2 WWTR1 LRIG3 PPTC7 CHAC1 ZNF138 PTPRJ MRPL27
RNF13 CSTF2T MATCAP2 RHOA TOX4 RASSF3 SCLY RSRP1 GBF1 HEATR6 QSER1 LOC128125822 LSM11 MCUR1 PCDH7 COQ9 NDUFS2 ZNF678 VPS13D ISCA2 FNDC3A PURB TAX1BP1 MLX FBXO3
CNOT6 TFAP4 SEC23A RMDN1 TNKS SVIP UBE2H MET SMAD2 SYPL1 UBE2K KIF18A BRPF1 DDIT4 VDAC3 ELL2 ATP7A WDCP PELP1 FUS PCGF3 SCO1 LIPT2 ZBTB10 HYCC2
CUL4B AFF4 ACTR8 FOS RPL7A COL12A1 NDRG3 SUN2 RBM12 MRPL28 IGF2BP3 ENSG00000286268 MOV10 ITSN1 ARID1A ZBTB26 ZNF175 FOXP2 CIZ1 CEP120 LATS2 PAWR ARHGAP12 LCORL LCOR
FIGN HSP90AB1 PREP TET3 PAFAH1B2 G3BP1 UBE2G1 DEPDC1 CASK MCM8 POLR1F KMT2A SEC31A PDCD10 RSRC2 VPS41 FBN1 PLK1 PSME3 OXSM LMNB2 DNAJA1 DSEL ONECUT2 AP3B1
SLC25A51 PACRGL ALPL HSD17B10 ECT2 TLR10 TAF9 CDK14 KLHL15 CCNJ CCDC66 DUSP2 INSIG1 DCAF8L2 NFIA SAV1 SLC11A2 MAPK7 RAB1A UBR1 TENT4A FAM91A1 HNRNPUL1 ZNF217 FGF9
TRIOBP PHC3 EMC2 LEPROTL1 BRCA2 BLOC1S2 TMEM97 OTULIN ESD GIT2 COX14 CPEB2 USP42 ZBTB34 SERAC1 FZD6 GALNT1 ZBTB41 PTAR1 LGR4 PPA2 NXT2 CDK18 ZNF493 PLAGL2
ZNF714 JUNB ZNF827 OPA1 AVL9 DNMBP PANX1 PLAG1 PPP2R5B ZNF770 ATPAF1 UBE2E1 DEK HSPH1 SAMTOR ARFGEF1 PLA2G4A SNTB2 UPF2 RFT1 SETD7 NACC2 MKNK2 PRORP PLCXD2
TMBIM6 YOD1 NFE2L2 NEIL3 ENTPD1 MBNL1 ANAPC16 SLC5A6 ZNF121 TNRC6B MICOS10 UBE2J1 SSX2IP TBL1XR1 WARS2 MON1B TEAD1 PCSK5 ZNF529 NRBP1 NR2C2 KCMF1 CTTNBP2 CCDC126 ZNF623
PANK1 MTCL2 EGR1

Targets supported by qCLASH (2):
- GOLPH3 (golgi phosphoprotein 3)
- NSA2 (NSA2 ribosome biogenesis factor)
